Organism: Homo sapiens
Source: Harmonizome dataset HuGE Navigator Gene-Phenotype Associations
Set type: phenotype
Association: gene-phenotype associations by automated GWAS curation
Measurement: genetic association by text-mining

Genes (51):
TGFB1, TAS2R3, GJB2, TAS2R20, ALOX5, EBI3, GJB6, TLR2, IL1RN, IL6, IL1A, FOXP3, LTA, SERPINE1, GSTP1, ALOX5AP, MET, TNF, TNFAIP6, KCNMA1, AOAH, TAS2R13, PTGS2, IL10, SERPINA1,
CYSLTR1, RUNX2, TAPBP, LTF, CD8A, IL33R, LTC4S, GSTM1, IL22RA1, CYSLTR2, GSTT1, HLA-DQB1, TNFAIP3, IL1B, NOS1, TAP2, RYBP, MMP2, TP73, TAP1, CFTR, MMP9, KCNQ5, IL4, TSLP,
TAS2R38

Set: Sinusitis
A paranasal sinus disease involving inflammation of the paranasal sinuses resulting from bacterial, fungal, viral infection, allergic or autoimmune issues. Symptoms can include fever, weakness, fatigue, cough and congestion. There may also be mucus drainage in the back of the throat, called postnasal drip. (Human Disease Ontology, DOID_0050127)
